# RNR2

Organism: Saccharomyces cerevisiae
Source: Enrichr library PPI Hub Proteins
Set type: proteins that physically interact with the named protein or belong to its complex
Resource: http://amp.pharm.mssm.edu/X2K

Genes (158):
ABD1, ACB1, ADE16, ADE4, AKR1, ALG5, ALO1, APC9, ARC19, ARL1, ARO1, ARO3, ARP2, ASF1, ATX1, BBC1, BCY1, CAB3, CAF40, CAP2, CCR4, CDC28, CDC39, CHS3, CKA1,
CKB1, CKI1, CMK1, CMK2, CMP2, CSL4, CTT1, CYR1, DBP8, DCP2, DCS1, DEF1, DHH1, DOG2, DPB4, DPH1, FAP7, FBP26, FCY1, FUM1, GAD1, GAL2, GCY1, GDH2, GET3,
GIS2, GLO2, GLR1, GPD2, GPM2, GPX1, GPX2, GRE3, GSY2, HCH1, HOG1, HSP104, HSP30, HSP78, HUG1, HYR1, IDI1, IMD3, INO1, KAP104, KRE1, KTI11, LIA1, LSB1, LSM4,
MCM5, MPT5, NHP6B, OLE1, OTU1, PFS2, PGM2, PHO13, PLP2, PRE10, PRM8, PST2, PTC2, RAD10, RAS2, RCK2, RDI1, RET1, RFA2, RNR1, RNR4, RPB2, RRP4, RRP42, RRP43,
RVS161, SAC6, SAP155, SDS22, SDS24, SEC27, SEC4, SEM1, SEN15, SER3, SET6, SGT1, SHS1, SIR3, SIS2, SIT4, SKI8, SLA1, SLT2, SMC1, SMI1, SMK1, SNC2, SNX4, SOL3,
SPC2, SRV2, SSA1, SSA2, SSB1, SSD1, SSE1, SSL2, SWD1, TEM1, TFG2, TIP41, TPD3, TPK1, TRP2, TSA2, TVP15, UBC13, UGA2, URA7, UTP5, VHS2, VMA2, VPS21, WTM1,
WTM2, YCK1, YHB1, YKE2, YNK1, YPT1, YVH1, ZPR1
